# NONHSAG010965

Organism: Homo sapiens
Source: miEAA, NPInter mature

microRNAs (4):
hsa-miR-490-3p, hsa-miR-125a-3p, hsa-miR-370-3p, hsa-miR-6893-3p
